microRNA set: muscle
Species: Homo sapiens
Database: miEAA, TissueAtlas mature

microRNAs (973):
hsa-let-7a-3p, hsa-let-7a-5p, hsa-let-7b-3p, hsa-let-7b-5p, hsa-let-7c-5p, hsa-let-7d-3p, hsa-let-7d-5p, hsa-let-7e-3p, hsa-let-7e-5p, hsa-let-7f-1-3p, hsa-let-7f-2-3p, hsa-let-7f-5p, hsa-let-7g-5p, hsa-let-7i-3p, hsa-let-7i-5p, hsa-miR-1-3p, hsa-miR-100-5p, hsa-miR-101-3p, hsa-miR-101-5p, hsa-miR-103a-3p, hsa-miR-106b-5p, hsa-miR-107, hsa-miR-10a-5p, hsa-miR-10b-3p, hsa-miR-10b-5p,
hsa-miR-1179, hsa-miR-1180-3p, hsa-miR-1181, hsa-miR-1182, hsa-miR-1183, hsa-miR-1185-1-3p, hsa-miR-1185-2-3p, hsa-miR-1185-5p, hsa-miR-1202, hsa-miR-1207-3p, hsa-miR-1207-5p, hsa-miR-1208, hsa-miR-122-3p, hsa-miR-122-5p, hsa-miR-1224-5p, hsa-miR-1225-5p, hsa-miR-1226-5p, hsa-miR-1227-3p, hsa-miR-1227-5p, hsa-miR-1228-3p, hsa-miR-1229-5p, hsa-miR-122b-3p, hsa-miR-1233-5p, hsa-miR-1234-3p, hsa-miR-1236-5p,
hsa-miR-1237-3p, hsa-miR-1238-3p, hsa-miR-1238-5p, hsa-miR-1244, hsa-miR-1246, hsa-miR-1247-3p, hsa-miR-1248, hsa-miR-1249-3p, hsa-miR-1250-5p, hsa-miR-1253, hsa-miR-1255b-2-3p, hsa-miR-1258, hsa-miR-125a-3p, hsa-miR-125a-5p, hsa-miR-125b-2-3p, hsa-miR-125b-5p, hsa-miR-126-3p, hsa-miR-126-5p, hsa-miR-1260a, hsa-miR-1260b, hsa-miR-1264, hsa-miR-1267, hsa-miR-1268a, hsa-miR-1268b, hsa-miR-127-3p,
hsa-miR-1271-5p, hsa-miR-1273c, hsa-miR-1275, hsa-miR-1276, hsa-miR-1279, hsa-miR-128-3p, hsa-miR-1281, hsa-miR-1282, hsa-miR-1285-3p, hsa-miR-1285-5p, hsa-miR-1287-5p, hsa-miR-1288-3p, hsa-miR-129-1-3p, hsa-miR-129-2-3p, hsa-miR-1290, hsa-miR-1291, hsa-miR-1294, hsa-miR-1296-5p, hsa-miR-1299, hsa-miR-1303, hsa-miR-1304-3p, hsa-miR-1305, hsa-miR-1306-3p, hsa-miR-1307-3p, hsa-miR-130a-3p,
hsa-miR-130a-5p, hsa-miR-130b-3p, hsa-miR-130b-5p, hsa-miR-132-3p, hsa-miR-132-5p, hsa-miR-1321, hsa-miR-1323, hsa-miR-133a-3p, hsa-miR-133b, hsa-miR-134-5p, hsa-miR-135a-3p, hsa-miR-135a-5p, hsa-miR-135b-5p, hsa-miR-136-3p, hsa-miR-136-5p, hsa-miR-139-3p, hsa-miR-139-5p, hsa-miR-140-3p, hsa-miR-140-5p, hsa-miR-141-3p, hsa-miR-142-3p, hsa-miR-142-5p, hsa-miR-143-3p, hsa-miR-143-5p, hsa-miR-144-3p,
hsa-miR-144-5p, hsa-miR-145-3p, hsa-miR-145-5p, hsa-miR-1469, hsa-miR-146a-5p, hsa-miR-146b-5p, hsa-miR-1470, hsa-miR-1471, hsa-miR-148a-3p, hsa-miR-148b-3p, hsa-miR-148b-5p, hsa-miR-149-3p, hsa-miR-149-5p, hsa-miR-150-3p, hsa-miR-150-5p, hsa-miR-151a-3p, hsa-miR-151a-5p, hsa-miR-151b, hsa-miR-152-3p, hsa-miR-1539, hsa-miR-154-3p, hsa-miR-154-5p, hsa-miR-155-5p, hsa-miR-1587, hsa-miR-15a-5p,
hsa-miR-15b-3p, hsa-miR-15b-5p, hsa-miR-16-2-3p, hsa-miR-16-5p, hsa-miR-17-3p, hsa-miR-17-5p, hsa-miR-181a-2-3p, hsa-miR-181a-3p, hsa-miR-181a-5p, hsa-miR-181b-5p, hsa-miR-181c-5p, hsa-miR-181d-5p, hsa-miR-1825, hsa-miR-184, hsa-miR-185-5p, hsa-miR-186-3p, hsa-miR-186-5p, hsa-miR-187-5p, hsa-miR-188-5p, hsa-miR-18b-3p, hsa-miR-18b-5p, hsa-miR-1909-5p, hsa-miR-190a-5p, hsa-miR-191-3p, hsa-miR-1914-3p,
hsa-miR-1915-3p, hsa-miR-192-5p, hsa-miR-193a-3p, hsa-miR-193a-5p, hsa-miR-193b-3p, hsa-miR-193b-5p, hsa-miR-194-3p, hsa-miR-194-5p, hsa-miR-195-3p, hsa-miR-195-5p, hsa-miR-196a-5p, hsa-miR-196b-5p, hsa-miR-197-3p, hsa-miR-197-5p, hsa-miR-1972, hsa-miR-1973, hsa-miR-1976, hsa-miR-198, hsa-miR-199a-3p, hsa-miR-199a-5p, hsa-miR-199b-5p, hsa-miR-19a-3p, hsa-miR-19b-3p, hsa-miR-200a-5p, hsa-miR-200b-5p,
hsa-miR-202-3p, hsa-miR-202-5p, hsa-miR-203b-3p, hsa-miR-204-5p, hsa-miR-205-3p, hsa-miR-2053, hsa-miR-206, hsa-miR-208a-3p, hsa-miR-208b-3p, hsa-miR-20a-3p, hsa-miR-20a-5p, hsa-miR-20b-5p, hsa-miR-21-3p, hsa-miR-21-5p, hsa-miR-210-3p, hsa-miR-211-3p, hsa-miR-211-5p, hsa-miR-2114-3p, hsa-miR-2116-3p, hsa-miR-2117, hsa-miR-212-3p, hsa-miR-214-3p, hsa-miR-214-5p, hsa-miR-215-5p, hsa-miR-218-5p,
hsa-miR-219a-5p, hsa-miR-22-3p, hsa-miR-22-5p, hsa-miR-221-3p, hsa-miR-221-5p, hsa-miR-222-3p, hsa-miR-223-3p, hsa-miR-224-5p, hsa-miR-2276-3p, hsa-miR-2277-3p, hsa-miR-2278, hsa-miR-2392, hsa-miR-23a-3p, hsa-miR-23a-5p, hsa-miR-23b-3p, hsa-miR-23b-5p, hsa-miR-23c, hsa-miR-24-1-5p, hsa-miR-24-3p, hsa-miR-2467-3p, hsa-miR-25-3p, hsa-miR-26a-2-3p, hsa-miR-26a-5p, hsa-miR-26b-3p, hsa-miR-26b-5p,
hsa-miR-27a-3p, hsa-miR-27b-3p, hsa-miR-28-5p, hsa-miR-2861, hsa-miR-296-5p, hsa-miR-299-5p, hsa-miR-29a-3p, hsa-miR-29a-5p, hsa-miR-29b-1-5p, hsa-miR-29b-3p, hsa-miR-29c-3p, hsa-miR-29c-5p, hsa-miR-301a-3p, hsa-miR-302a-3p, hsa-miR-302c-3p, hsa-miR-3064-5p, hsa-miR-30a-3p, hsa-miR-30a-5p, hsa-miR-30b-3p, hsa-miR-30b-5p, hsa-miR-30c-1-3p, hsa-miR-30c-2-3p, hsa-miR-30c-5p, hsa-miR-30d-3p, hsa-miR-30d-5p,
hsa-miR-30e-3p, hsa-miR-30e-5p, hsa-miR-3121-3p, hsa-miR-3121-5p, hsa-miR-3125, hsa-miR-3127-5p, hsa-miR-3129-3p, hsa-miR-3130-3p, hsa-miR-3131, hsa-miR-3132, hsa-miR-3135b, hsa-miR-3137, hsa-miR-3138, hsa-miR-3141, hsa-miR-3144-3p, hsa-miR-3147, hsa-miR-3148, hsa-miR-3149, hsa-miR-3150b-5p, hsa-miR-3154, hsa-miR-3155a, hsa-miR-3155b, hsa-miR-3156-5p, hsa-miR-3158-5p, hsa-miR-3161,
hsa-miR-3162-3p, hsa-miR-3162-5p, hsa-miR-3163, hsa-miR-3171, hsa-miR-3173-3p, hsa-miR-3173-5p, hsa-miR-3174, hsa-miR-3180-3p, hsa-miR-3180-5p, hsa-miR-3184-3p, hsa-miR-3186-3p, hsa-miR-3187-5p, hsa-miR-3188, hsa-miR-3189-3p, hsa-miR-3190-3p, hsa-miR-3190-5p, hsa-miR-3194-5p, hsa-miR-3195, hsa-miR-3196, hsa-miR-3198, hsa-miR-32-3p, hsa-miR-32-5p, hsa-miR-3202, hsa-miR-320a-3p, hsa-miR-320b,
hsa-miR-320c, hsa-miR-320d, hsa-miR-320e, hsa-miR-324-3p, hsa-miR-324-5p, hsa-miR-328-3p, hsa-miR-329-3p, hsa-miR-331-3p, hsa-miR-335-3p, hsa-miR-335-5p, hsa-miR-337-3p, hsa-miR-337-5p, hsa-miR-338-3p, hsa-miR-33a-5p, hsa-miR-33b-3p, hsa-miR-33b-5p, hsa-miR-340-3p, hsa-miR-340-5p, hsa-miR-342-3p, hsa-miR-342-5p, hsa-miR-345-3p, hsa-miR-345-5p, hsa-miR-34a-5p, hsa-miR-34b-5p, hsa-miR-34c-5p,
hsa-miR-3605-3p, hsa-miR-3605-5p, hsa-miR-3606-3p, hsa-miR-361-3p, hsa-miR-361-5p, hsa-miR-3610, hsa-miR-3612, hsa-miR-3613-5p, hsa-miR-3614-5p, hsa-miR-3616-3p, hsa-miR-3617-3p, hsa-miR-362-3p, hsa-miR-362-5p, hsa-miR-3620-3p, hsa-miR-3620-5p, hsa-miR-3622b-5p, hsa-miR-363-3p, hsa-miR-3646, hsa-miR-3648, hsa-miR-3651, hsa-miR-3652, hsa-miR-3654, hsa-miR-3659, hsa-miR-365a-3p, hsa-miR-365a-5p,
hsa-miR-365b-5p, hsa-miR-3660, hsa-miR-3663-3p, hsa-miR-3663-5p, hsa-miR-3665, hsa-miR-3667-5p, hsa-miR-3675-3p, hsa-miR-3679-3p, hsa-miR-3679-5p, hsa-miR-3680-3p, hsa-miR-3682-3p, hsa-miR-3682-5p, hsa-miR-3689b-3p, hsa-miR-369-3p, hsa-miR-369-5p, hsa-miR-3692-5p, hsa-miR-370-3p, hsa-miR-3713, hsa-miR-3714, hsa-miR-371a-3p, hsa-miR-371a-5p, hsa-miR-371b-5p, hsa-miR-373-3p, hsa-miR-373-5p, hsa-miR-374a-5p,
hsa-miR-374b-3p, hsa-miR-374b-5p, hsa-miR-374c-3p, hsa-miR-374c-5p, hsa-miR-376a-2-5p, hsa-miR-376a-3p, hsa-miR-376a-5p, hsa-miR-376b-5p, hsa-miR-376c-3p, hsa-miR-376c-5p, hsa-miR-377-3p, hsa-miR-378a-3p, hsa-miR-378a-5p, hsa-miR-378b, hsa-miR-378c, hsa-miR-378d, hsa-miR-378e, hsa-miR-378f, hsa-miR-378g, hsa-miR-378i, hsa-miR-378j, hsa-miR-379-5p, hsa-miR-381-3p, hsa-miR-381-5p, hsa-miR-382-5p,
hsa-miR-383-5p, hsa-miR-3907, hsa-miR-3911, hsa-miR-3917, hsa-miR-3920, hsa-miR-3922-3p, hsa-miR-3923, hsa-miR-3925-3p, hsa-miR-3925-5p, hsa-miR-3926, hsa-miR-3927-5p, hsa-miR-3934-3p, hsa-miR-3934-5p, hsa-miR-3935, hsa-miR-3937, hsa-miR-3940-3p, hsa-miR-3940-5p, hsa-miR-3945, hsa-miR-3960, hsa-miR-3976, hsa-miR-409-3p, hsa-miR-410-3p, hsa-miR-411-5p, hsa-miR-421, hsa-miR-422a,
hsa-miR-423-3p, hsa-miR-423-5p, hsa-miR-424-3p, hsa-miR-424-5p, hsa-miR-425-3p, hsa-miR-425-5p, hsa-miR-4251, hsa-miR-4253, hsa-miR-4254, hsa-miR-4257, hsa-miR-4259, hsa-miR-4261, hsa-miR-4267, hsa-miR-4269, hsa-miR-4270, hsa-miR-4271, hsa-miR-4274, hsa-miR-4275, hsa-miR-4280, hsa-miR-4281, hsa-miR-4284, hsa-miR-4286, hsa-miR-4290, hsa-miR-4291, hsa-miR-4294,
hsa-miR-4298, hsa-miR-4299, hsa-miR-4300, hsa-miR-4303, hsa-miR-4304, hsa-miR-4306, hsa-miR-4307, hsa-miR-431-3p, hsa-miR-4310, hsa-miR-4311, hsa-miR-4312, hsa-miR-4313, hsa-miR-4314, hsa-miR-4315, hsa-miR-4317, hsa-miR-432-5p, hsa-miR-4322, hsa-miR-4323, hsa-miR-4324, hsa-miR-4327, hsa-miR-4418, hsa-miR-4421, hsa-miR-4423-5p, hsa-miR-4428, hsa-miR-4429,
hsa-miR-4430, hsa-miR-4433a-3p, hsa-miR-4433a-5p, hsa-miR-4436b-3p, hsa-miR-4436b-5p, hsa-miR-4441, hsa-miR-4442, hsa-miR-4443, hsa-miR-4444, hsa-miR-4446-3p, hsa-miR-4447, hsa-miR-4448, hsa-miR-4449, hsa-miR-4450, hsa-miR-4451, hsa-miR-4455, hsa-miR-4456, hsa-miR-4458, hsa-miR-4460, hsa-miR-4462, hsa-miR-4463, hsa-miR-4465, hsa-miR-4466, hsa-miR-4468, hsa-miR-4470,
hsa-miR-4472, hsa-miR-4475, hsa-miR-4476, hsa-miR-4478, hsa-miR-4481, hsa-miR-4482-3p, hsa-miR-4483, hsa-miR-4484, hsa-miR-4485-3p, hsa-miR-4486, hsa-miR-4487, hsa-miR-4493, hsa-miR-4494, hsa-miR-4496, hsa-miR-4497, hsa-miR-4499, hsa-miR-449a, hsa-miR-449b-3p, hsa-miR-449b-5p, hsa-miR-449c-3p, hsa-miR-4502, hsa-miR-4505, hsa-miR-4506, hsa-miR-4507, hsa-miR-4508,
hsa-miR-450a-5p, hsa-miR-450b-5p, hsa-miR-4511, hsa-miR-4513, hsa-miR-4514, hsa-miR-4515, hsa-miR-4516, hsa-miR-451a, hsa-miR-452-5p, hsa-miR-4522, hsa-miR-4530, hsa-miR-4531, hsa-miR-4534, hsa-miR-4535, hsa-miR-4538, hsa-miR-4539, hsa-miR-454-3p, hsa-miR-454-5p, hsa-miR-455-3p, hsa-miR-455-5p, hsa-miR-4632-5p, hsa-miR-4633-5p, hsa-miR-4634, hsa-miR-4636, hsa-miR-4639-3p,
hsa-miR-4640-3p, hsa-miR-4640-5p, hsa-miR-4641, hsa-miR-4642, hsa-miR-4644, hsa-miR-4645-3p, hsa-miR-4646-3p, hsa-miR-4646-5p, hsa-miR-4647, hsa-miR-4648, hsa-miR-4649-3p, hsa-miR-4650-5p, hsa-miR-4651, hsa-miR-4652-3p, hsa-miR-4653-3p, hsa-miR-4654, hsa-miR-4655-3p, hsa-miR-4655-5p, hsa-miR-4656, hsa-miR-4657, hsa-miR-4660, hsa-miR-4664-3p, hsa-miR-4665-3p, hsa-miR-4665-5p, hsa-miR-4666b,
hsa-miR-4667-3p, hsa-miR-4667-5p, hsa-miR-4668-3p, hsa-miR-4668-5p, hsa-miR-4669, hsa-miR-4671-3p, hsa-miR-4672, hsa-miR-4675, hsa-miR-4676-5p, hsa-miR-4681, hsa-miR-4685-5p, hsa-miR-4687-3p, hsa-miR-4687-5p, hsa-miR-4688, hsa-miR-4689, hsa-miR-4690-5p, hsa-miR-4694-5p, hsa-miR-4695-5p, hsa-miR-4697-3p, hsa-miR-4697-5p, hsa-miR-4698, hsa-miR-4699-3p, hsa-miR-4700-3p, hsa-miR-4701-3p, hsa-miR-4701-5p,
hsa-miR-4707-5p, hsa-miR-4710, hsa-miR-4712-5p, hsa-miR-4713-3p, hsa-miR-4714-5p, hsa-miR-4716-3p, hsa-miR-4716-5p, hsa-miR-4717-3p, hsa-miR-4721, hsa-miR-4723-3p, hsa-miR-4725-3p, hsa-miR-4725-5p, hsa-miR-4726-5p, hsa-miR-4727-3p, hsa-miR-4728-3p, hsa-miR-4728-5p, hsa-miR-4730, hsa-miR-4731-3p, hsa-miR-4732-5p, hsa-miR-4734, hsa-miR-4736, hsa-miR-4738-3p, hsa-miR-4739, hsa-miR-4740-5p, hsa-miR-4741,
hsa-miR-4743-5p, hsa-miR-4745-5p, hsa-miR-4746-3p, hsa-miR-4748, hsa-miR-4749-3p, hsa-miR-4749-5p, hsa-miR-4750-5p, hsa-miR-4753-3p, hsa-miR-4753-5p, hsa-miR-4755-3p, hsa-miR-4756-3p, hsa-miR-4758-3p, hsa-miR-4758-5p, hsa-miR-4763-3p, hsa-miR-4763-5p, hsa-miR-4764-5p, hsa-miR-4767, hsa-miR-4769-3p, hsa-miR-4769-5p, hsa-miR-4775, hsa-miR-4776-5p, hsa-miR-4778-5p, hsa-miR-4784, hsa-miR-4785, hsa-miR-4786-5p,
hsa-miR-4787-3p, hsa-miR-4787-5p, hsa-miR-4788, hsa-miR-4793-3p, hsa-miR-4793-5p, hsa-miR-4796-5p, hsa-miR-4800-5p, hsa-miR-483-3p, hsa-miR-483-5p, hsa-miR-484, hsa-miR-485-3p, hsa-miR-486-3p, hsa-miR-486-5p, hsa-miR-487b-3p, hsa-miR-488-3p, hsa-miR-489-3p, hsa-miR-490-5p, hsa-miR-491-3p, hsa-miR-492, hsa-miR-493-3p, hsa-miR-493-5p, hsa-miR-494-3p, hsa-miR-495-3p, hsa-miR-497-5p, hsa-miR-498-5p,
hsa-miR-499a-3p, hsa-miR-499a-5p, hsa-miR-5001-5p, hsa-miR-5003-3p, hsa-miR-5006-5p, hsa-miR-5008-5p, hsa-miR-500a-3p, hsa-miR-500a-5p, hsa-miR-500b-5p, hsa-miR-501-3p, hsa-miR-501-5p, hsa-miR-5010-3p, hsa-miR-5010-5p, hsa-miR-502-3p, hsa-miR-502-5p, hsa-miR-503-5p, hsa-miR-505-3p, hsa-miR-507, hsa-miR-5088-5p, hsa-miR-5090, hsa-miR-5100, hsa-miR-512-3p, hsa-miR-513a-5p, hsa-miR-513b-5p, hsa-miR-513c-5p,
hsa-miR-514b-3p, hsa-miR-514b-5p, hsa-miR-515-3p, hsa-miR-516a-5p, hsa-miR-516b-5p, hsa-miR-517a-3p, hsa-miR-517c-3p, hsa-miR-5187-3p, hsa-miR-5187-5p, hsa-miR-5189-5p, hsa-miR-518a-3p, hsa-miR-518a-5p, hsa-miR-518b, hsa-miR-518c-5p, hsa-miR-518d-3p, hsa-miR-518e-5p, hsa-miR-5190, hsa-miR-5194, hsa-miR-5195-3p, hsa-miR-5195-5p, hsa-miR-5196-5p, hsa-miR-5197-3p, hsa-miR-519d-3p, hsa-miR-519e-3p, hsa-miR-519e-5p,
hsa-miR-520a-3p, hsa-miR-520a-5p, hsa-miR-520b-3p, hsa-miR-520c-3p, hsa-miR-520d-3p, hsa-miR-520e-3p, hsa-miR-520f-3p, hsa-miR-520g-3p, hsa-miR-520h, hsa-miR-521, hsa-miR-522-3p, hsa-miR-525-3p, hsa-miR-525-5p, hsa-miR-526b-3p, hsa-miR-526b-5p, hsa-miR-532-3p, hsa-miR-532-5p, hsa-miR-539-3p, hsa-miR-539-5p, hsa-miR-542-3p, hsa-miR-542-5p, hsa-miR-543, hsa-miR-545-3p, hsa-miR-548a-3p, hsa-miR-548a-5p,
hsa-miR-548aa, hsa-miR-548ae-3p, hsa-miR-548ag, hsa-miR-548ai, hsa-miR-548aj-3p, hsa-miR-548aj-5p, hsa-miR-548am-5p, hsa-miR-548ap-3p, hsa-miR-548aq-5p, hsa-miR-548az-5p, hsa-miR-548b-3p, hsa-miR-548c-3p, hsa-miR-548d-3p, hsa-miR-548d-5p, hsa-miR-548f-3p, hsa-miR-548g-3p, hsa-miR-548m, hsa-miR-548n, hsa-miR-548q, hsa-miR-548t-5p, hsa-miR-548w, hsa-miR-548x-3p, hsa-miR-548y, hsa-miR-550a-3-5p, hsa-miR-550a-3p,
hsa-miR-550a-5p, hsa-miR-550b-2-5p, hsa-miR-551b-3p, hsa-miR-556-3p, hsa-miR-557, hsa-miR-5571-5p, hsa-miR-5572, hsa-miR-5580-3p, hsa-miR-5581-5p, hsa-miR-5583-5p, hsa-miR-5585-3p, hsa-miR-5591-3p, hsa-miR-561-5p, hsa-miR-563, hsa-miR-564, hsa-miR-5681b, hsa-miR-5684, hsa-miR-5696, hsa-miR-570-3p, hsa-miR-5700, hsa-miR-5701, hsa-miR-5703, hsa-miR-5708, hsa-miR-572, hsa-miR-5739,
hsa-miR-574-3p, hsa-miR-574-5p, hsa-miR-575, hsa-miR-576-5p, hsa-miR-5787, hsa-miR-582-5p, hsa-miR-583, hsa-miR-584-5p, hsa-miR-590-5p, hsa-miR-595, hsa-miR-598-3p, hsa-miR-601, hsa-miR-602, hsa-miR-605-5p, hsa-miR-6068, hsa-miR-6069, hsa-miR-6073, hsa-miR-6074, hsa-miR-6075, hsa-miR-6076, hsa-miR-6083, hsa-miR-6084, hsa-miR-6085, hsa-miR-6086, hsa-miR-6088,
hsa-miR-6089, hsa-miR-609, hsa-miR-6090, hsa-miR-610, hsa-miR-6124, hsa-miR-6125, hsa-miR-6126, hsa-miR-6127, hsa-miR-6129, hsa-miR-613, hsa-miR-6130, hsa-miR-6131, hsa-miR-6132, hsa-miR-6133, hsa-miR-614, hsa-miR-615-3p, hsa-miR-6165, hsa-miR-617, hsa-miR-622, hsa-miR-623, hsa-miR-624-5p, hsa-miR-625-3p, hsa-miR-625-5p, hsa-miR-628-3p, hsa-miR-628-5p,
hsa-miR-629-3p, hsa-miR-630, hsa-miR-631, hsa-miR-634, hsa-miR-636, hsa-miR-638, hsa-miR-640, hsa-miR-642a-3p, hsa-miR-642b-3p, hsa-miR-648, hsa-miR-650, hsa-miR-6500-5p, hsa-miR-6503-3p, hsa-miR-6503-5p, hsa-miR-6505-3p, hsa-miR-6507-3p, hsa-miR-6507-5p, hsa-miR-6508-5p, hsa-miR-6509-3p, hsa-miR-6509-5p, hsa-miR-6510-5p, hsa-miR-6511a-3p, hsa-miR-6511a-5p, hsa-miR-6511b-3p, hsa-miR-6511b-5p,
hsa-miR-6512-5p, hsa-miR-6513-3p, hsa-miR-6515-3p, hsa-miR-6515-5p, hsa-miR-652-3p, hsa-miR-652-5p, hsa-miR-654-3p, hsa-miR-654-5p, hsa-miR-655-3p, hsa-miR-656-3p, hsa-miR-659-3p, hsa-miR-660-5p, hsa-miR-662, hsa-miR-663a, hsa-miR-664a-3p, hsa-miR-664a-5p, hsa-miR-664b-3p, hsa-miR-664b-5p, hsa-miR-665, hsa-miR-670-5p, hsa-miR-671-5p, hsa-miR-6716-3p, hsa-miR-6716-5p, hsa-miR-6717-5p, hsa-miR-6718-5p,
hsa-miR-6720-3p, hsa-miR-6722-3p, hsa-miR-6724-5p, hsa-miR-7-1-3p, hsa-miR-7-5p, hsa-miR-708-5p, hsa-miR-711, hsa-miR-718, hsa-miR-744-3p, hsa-miR-758-5p, hsa-miR-760, hsa-miR-762, hsa-miR-764, hsa-miR-765, hsa-miR-766-3p, hsa-miR-766-5p, hsa-miR-767-3p, hsa-miR-769-3p, hsa-miR-769-5p, hsa-miR-770-5p, hsa-miR-874-3p, hsa-miR-876-5p, hsa-miR-877-5p, hsa-miR-885-5p, hsa-miR-891b,
hsa-miR-892a, hsa-miR-892b, hsa-miR-892c-3p, hsa-miR-9-5p, hsa-miR-924, hsa-miR-92a-3p, hsa-miR-92b-3p, hsa-miR-93-5p, hsa-miR-933, hsa-miR-936, hsa-miR-937-3p, hsa-miR-937-5p, hsa-miR-939-3p, hsa-miR-939-5p, hsa-miR-940, hsa-miR-944, hsa-miR-95-3p, hsa-miR-96-5p, hsa-miR-98-3p, hsa-miR-98-5p, hsa-miR-99a-5p, hsa-miR-99b-3p, hsa-miR-99b-5p
